Organism: Macaca mulatta
Source: Gene Ontology annotations
Aspect: biological process
Evidence codes: IBA biological aspect of ancestor; IEA electronic annotation

Genes annotated directly (1):
- CD47 (CD47 molecule): involved in, IEA; IBA

Genes annotated directly: involved in, IEA (9):
CITED2, FUT7, LOC716034, MAGI1, MEGF10, NODAL, PKP1, PKP3, YWHAG

Further genes annotated to more specific terms (191):
NCKAP1L VCAM1 SRC TFRC NLRP3 CD46 EMILIN2 NFAT5 PCK1 FADD IL6ST NKAP FOXP3 CD160 NCK1 MAMU-DMA CD28 PYCARD RELA SELP CD40LG PIK3R6 BMP7 PTPRU RARA
CD209 TNFSF9 FGB MAMU-DRB1 CD44 SELE ZBTB1 NCK2 Mamu-DPA1 ALOX5 CYRIB GCNT1 ZP4 F11R PRKCQ TMIGD2 SMAD7 CCDC88B ICOSLG SOCS5 MDK LCK IL36B B7 VAV1
IGFBP2 MAMU-E IL21 MAMU-DPA SOCS1 SKAP1 IL12RB1 SOX13 B2M ZMIZ1 RASAL3 TYK2 PTPRC ZBTB16 ANXA1 CD3E CX3CL1 ICOS CARD11 IL23A BCL6 A0A5F8AH81 LEP PLPP3 IL1A
Q9BDM6 CCR2 DOCK8 NR4A3 AIF1 CD1D PLAUR FGG OPA1 MMRN1 IHH NXPE3 TNFSF14 MAMU-DOA ST3GAL4 SIRPA CD81 MAMU-DRA EP300 IL2RA PODXL EPHA4 DUSP10 GATA3 LOC114670534
CD5 SHH ZAP70 CD80 LOC715912 THY1 KAT5 IL18 AMBRA1 FYN IGF1 CCR7 VSIR YES1 PRKAA1 IL4I1 RASGRP1 PTPN11 AGER IL1B A0A5F8ASX1 CCL5 ZP3 TNFSF4 PRKCZ
CD274 IL4 PDPN LOC693438 TNFRSF14 TGFB1 DENND6A JAK1 PTPN23 TGFBR2 COMMD3 IL2 FBXO38 CD6 CTSG CD276 F7DKI0 AP3B1 MALT1 SART1 TNF FCHO1 HAS2 ETS1 FGA
TNFRSF13C JAK2 PIEZO1 GLI3 CTNNB1 RHOH FOXO3 IRAK1 RUNX3 TNFSF11 IGF2 FGR A0A5F8AMA2 IL12A PTPN6 SOX4 VNN1 IL12B CBFB ABL1 HSPD1 DPP4 GCNT2 CXCL13 CHST2
RHOA PTPN22 ZBTB7B LOC114675520 KLHL25 TRAF6 RAG1 EFNB2 XBP1 IL6 HHLA2 TAPBPL BRD2 ADAM19 HAVCR2 IL15

GO term: positive regulation of cell-cell adhesion
Any process that activates or increases the rate or extent of cell adhesion to another cell.
Identifier: GO:0022409
Synonyms: up regulation of cell-cell adhesion; up-regulation of cell-cell adhesion; upregulation of cell-cell adhesion
Parent terms: is a regulation of cell-cell adhesion; is a positive regulation of cell adhesion
Regulates: positively regulates cell-cell adhesion
Child terms with annotated genes: positive regulation of cell-cell adhesion mediated by integrin (6); positive regulation of homotypic cell-cell adhesion (11); positive regulation of heterotypic cell-cell adhesion (11); positive regulation of calcium-independent cell-cell adhesion (1); positive regulation of leukocyte cell-cell adhesion (172); positive regulation of homophilic cell adhesion (1); positive regulation of cell-cell adhesion mediated by cadherin (4)
